# TGFBR -> CREB/ELK-SRF Signaling

Organism: Homo sapiens
Source: Enrichr library Elsevier Pathway Collection
Set type: genes taking part in a curated pathway
Resource: http://www.transgene.ru/disease-pathways/

Genes (18):
- MAP2K3 (mitogen-activated protein kinase kinase 3)
- TGFB3 (transforming growth factor beta 3)
- MAPKAPK2 (MAPK activated protein kinase 2)
- MAPK14 (mitogen-activated protein kinase 14)
- TGFB2 (transforming growth factor beta 2)
- MAP2K4 (mitogen-activated protein kinase kinase 4)
- TGFBR1 (transforming growth factor beta receptor 1)
- CREB1 (cAMP responsive element binding protein 1)
- SRF (serum response factor)
- MAP2K6 (mitogen-activated protein kinase kinase 6)
- DAXX (death domain associated protein)
- MAPKAPK3 (MAPK activated protein kinase 3)
- TGFBR2 (transforming growth factor beta receptor 2)
- ELK1 (ETS transcription factor ELK1)
- TGFB1 (transforming growth factor beta 1)
- MAP3K5 (mitogen-activated protein kinase kinase kinase 5)
- ELK4 (ETS transcription factor ELK4)
- RPS6KA5 (ribosomal protein S6 kinase A5)
